Organism: Drosophila melanogaster
Source: FlyEnrichr library GO Biological Process GeneRIF
Set type: genes linked to the term through PubMed papers that mention both

Genes (17):
- Crz (Corazonin)
- gish (gilgamesh)
- Akap200 (A kinase anchor protein 200)
- Dop1R1 (Dopamine 1-like receptor 1)
- dnc (dunce)
- per (period)
- hh (hedgehog)
- N (Notch)
- CrebB (Cyclic-AMP response element binding protein B)
- htt (huntingtin)
- smo (smoothened)
- rut (rutabaga)
- Pdf (Pigment-dispersing factor)
- Mad (Mothers against dpp)
- Gprk2 (G protein-coupled receptor kinase 2)
- CrzR (Corazonin receptor)
- Pka-C1 (Protein kinase, cAMP-dependent, catalytic subunit 1)

Gene list: regulation of protein kinase A signaling (GO:0010738)
